Organism: Mus musculus
Source: TFLink, small- and large-scale evidence

Targets (1242):
Bcar1, Smad1, Ube2e1, Wipf3, 3110082J24Rik, Cdc20b, Wdr12, Cnpy3, Kdelr2, Zfp326, Adamts20, Zfp612, Slc37a3, Dnaja1, Fxr2, Gfpt1, Pank2, Hsd17b8, Prkar1b, Sdc3, Kcnma1, Ppm1e, Snx7, Gadd45g, Grik4,
Zfyve9, Tmem201, Emilin2, Kcmf1, Ppp1r26, Nop9, Rasgef1c, B4galnt3, Prkar2a, Patl2, Vps9d1, Stam2, Naxd, Gpbp1l1, Fgf18, Shc3, Rab22a, Dgkz, Myo6, Sh3rf3, Svbp, Hmces, Cpa3, Itm2b, Actn3,
Vopp1, Lhx2, Brca2, Ldb1, Arf3, Dipk1c, Rbm6, Jmjd1c, Pdk3, Zfp236, Arhgef40, Rbm39, Bod1l, Dnal4, Ralbp1, Slc9a2, Marchf8, Maskbp3, Lrrc8d, Snx25, Ppp2r3d, Rsrc1, Tln1, Phf3, Fgd6,
Igfbp2, Ltbr, Mob3a, Rab11fip2, Map4, Pdp1, Bend6, Rgl1, Tbc1d2b, Rbms1, Dnajc13, Ggact, Vps54, Gatm, Osgin2, Pygo1, Ube2d1, Abcc10, Cnot6l, Elf1, Tmem151a, Ttc4, Kansl1, Slc7a10, Cbx4,
Mob1a, Rpl29, Rab23, Mogs, E130114P18Rik, Sympk, Dtnbp1, Ptpn23, Glrx2, Slc25a30, Med28, Kat2a, Aurkb, Chmp5, Derl1, Pitpna, Syt9, Fkbp4, Ptov1, Cbfa2t2, Rfxap, Ovol1, Creb3, Barhl1, Fbxo21,
Ndufc1, Sh3pxd2a, H6pd, Ube2j1, Rrn3, Ndrg3, Hnrnpd, Camkk2, Fbxo9, Rspo1, Gnb2, Synm, Sema3c, Nmd3, Gcgr, Sbno2, Kcnq5, Mapt, 1600014C23Rik, Mrps7, Eprs1, Cdkl3, Jak2, Pias2, Zfp777,
Fstl3, Anapc11, Sulf2, Fam13b, Mars2, Ccnyl1, Gprin1, Senp6, Proser2, Usp36, Epo, Zdhhc21, Gne, Gm10840, 2700049A03Rik, Mbd5, Plcb4, Thbs4, C1qbp, Bnc1, Elavl2, Tulp4, Riox2, Mfsd6, Col16a1,
Rnf227, Grip1, Zswim7, Arl8a, Fyttd1, Rbm26, Rnf123, Snx29, Arap2, Tm7sf3, Ddx55, Sf1, Egr1, Tmem68, Snrk, Kat6a, Notch3, Atxn7l3b, Gli3, Ankrd34b, Acsl4, Glrx3, Atp9a, Camkv, Srsf3,
Zbtb39, Gm10715, Gls2, Frrs1l, Gga3, Syt10, Fbxl2, Rasal2, Iscu, Seh1l, Parp8, Tnnt1, Aagab, Sh3pxd2b, Ndst3, Ran, Nfasc, Ccdc122, Akap7, Ktn1, Slc61a1, Agtpbp1, Slc27a4, Ascc1, Atg16l2,
Cpeb2, Evpl, Med30, Sco1, Inca1, Siral2, Synj2, Vash1, Tbc1d4, Hnrnpu, Gramd1a, H13, Caskin1, Ism2, Cux1, Glrx5, Acss2, Rab12, Agbl3, Kcnk9, Cul1, Gpr156, Pls1, Src, Luc7l,
Sbk1, Grhl1, Tmem267, Abhd12, Tsen15, Frg2f1, Cdon, Man2a2, Gm527, Slc35a3, Tmem87b, Tsen2, Arhgap39, Srebf1, Rnf7l, F2r, Bola3, Get1, Nit1, Cilk1, Pxmp2, Slc25a28, Ttc28, Bcar3, Eif1ad,
Lingo2, Commd7, Guf1, Psip1, Tox3, Pxylp1, Baiap3, Gpr12, Mxd4, Me1, Ralgds, Srrm1, Ptprd, Pgap4, Sun1, Dagla, Rcbtb1, Akap10, Ago2, Nadk, Nfxl1, Zyg11a, Terf2, Mtss1, Myrip,
Avl9, Wnk2, Smad5, Senp1, Itgb4, Sanbr, Adam17, Grk4, Map7, Sart3, Lpin2, Lysmd2, Harbi1, Plekhf2, Trim3, Eif4e3, Plekhb2, Srsf5, Enah, Atp11a, Epc2, Kcp, Zcrb1, Naa20, Ppib,
Dipk1a, Pcdh19, Rtn4rl2, Ap2a2, Npr3, Peds1, Pgp, Tcf4, Nkx3-1, Pomp, Itgav, Ube2ql1, Galnt2, Hmgn2, Lmo4, Ttc9b, Lemd2, Aldh16a1, Taf4, Raph1, Dnmt3a, Tex12, Nrp2, Rara, Dnajc11,
Lag3, Limk2, Apc, Vegfb, Plekhh3, Acer2, Slc35e2, Ano4, Eif2ak1, Atp8a2, Ywhah, Zfp341, Slc45a4, Sash1, Cant1, Trap1, Cpeb3, Cntnap1, Zhx2, Usp53, Zfp276, Chsy3, Hdac7, Pwwp3b, Sult4a1,
Nlrx1, Nsmce3, Rnf215, Vezt, Ankrd46, Setd2, Cdh24, Susd4, Bfsp1, Vwa2, Phf2, Nf1, Ppm1g, Clpx, Aak1, Mbd6, Tex261, Ppp2r2b, Rora, Ccser1, Nos1ap, Jkamp, Adgrb2, Ppp4r1, Sgip1,
Ankrd29, Hmgxb3, Rpl10a, Trabd, Macir, Pfkfb3, Kif16b, Cacna1d, Rnf214, Abcc1, Mcur1, Rnf220, Nsf, Tspan33, Acads, Pfdn2, Clybl, Sepsecs, Pam, Rufy3, Fosl2, Susd6, 2510039O18Rik, Inafm2, Atg9b,
Pxk, Pitpnm2, Arhgap35, Hacd1, Dazl, Lef1, Anapc13, Man1a2, Crlf2, Ankrd13d, Tafa5, Nfatc2, Rnf19b, Fbln1, Ei24, Wnt4, Cfap20, Ube2r2, Pcbd2, Nkain1, Pip4k2a, Katnbl1, Zfand1, Tbck, Bmf,
Rab40b, Camsap1, Gm42878, Srsf6, Tecpr1, Sclt1, Plekhm2, Adamts18, Kbtbd2, Gng5, Map2k2, Tmbim4, Bri3bp, Sult2b1, Tgs1, Atp6v0b, Map4k4, Fars2, Mpnd, Clstn1, Hs2st1, Fip1l1, Asnsd1, Dnajc5, Cul3,
Klhl35, Dpm1, Tradd, Lysmd3, Paip1, Spopl, Atp2c1, Slc30a9, Galk1, Erbin, Fbxl3, Rasef, Htr7, Gfra4, Raf1, Rnf111, Arhgap21, Shld2, Rnf114, Afdn, Banf1, Trmt10c, Aldh9a1, Ttn, Bbx,
L3hypdh, Spred1, Ccnd3, Fkbp8, Acadsb, Nop14, Ostf1, Slc22a23, Ttc19, Sorl1, Sorcs2, Peg3, Zfp609, Rabl6, Zfp213, Golga1, Bag1, Limd2, Ankrd40, Atp8b1, Akap1, Adprm, 4930524J08Rik, Aimp1, Fgf22,
Plekha5, Rnf126, Dhx37, Enpp4, Cldn12, Crbn, Qrfprl, Macroh2a1, Vac14, Bend3, Arhgap44, Entr1, Sppl3, Atg13, Slc25a11, Chmp4b, Dnajc21, Tmem165, Filip1l, Meis3, Cacfd1, Pigz, Dock9, Ift80, Eepd1,
Akip1, Fgf9, Eif4ebp2, Zfp703, Tnk2, Khdrbs3, Upf1, Pms1, Rusc2, Csgalnact2, Lzts2, Pdcd6ip, Tmem243, Gm21738, Cwh43, Smurf1, Zmiz2, Dnajc8, Noc2l, Dhx33, Dmxl1, Akain1, Morc2a, Crls1, Dyrk2,
Cacna1c, Zfas1, Foxj3, Ttc39b, Clcc1, Tmem62, Nr5a1, Slk, Whr1, Gnb1, Ttc14, Tbc1d7, Lrp3, Parm1, Baiap2, Tbl1xr1, Dnajb14, Aig1, Pip, Bmpr1a, Dyrk1a, Bax, Cyrib, Clint1, Alpk3,
Tex30, Ehmt1, Mtres1, Mcu, Apba1, Slc37a1, Tmed9, Ankrd54, Smagp, Nsl1, Atp5f1a, Ahcyl1, Elk4, Plxnb1, Auts2, Zc3h3, Adgrl2, Sfr1, Atf5, Foxa3, Ndfip2, Lgals3, Mcm3ap, Usf2, Pkig,
Ociad1, Asah1, Sesn1, Hic2, Bicdl1, Bsg, Mks1, Frmpd1, Ubqln1, Zdhhc17, Tigd2, Rtraf, Nrg4, Snph, Baz2a, Pex5l, Adam12, Fam168b, Arrdc3, Tox2, Dhrs13, Adarb1, Usp10, Mdga1, Vrk2,
Gtf2e2, Cebpb, Pde3b, Isca1, Maneal, Paip2b, Atf1, Rad23b, Klhdc2, Slc7a6, Ube2f, Adamts8, Asic1, Nemp2, Cdkn2a, Pon2, Abhd5, Entrep2, Atrn, Irx2, Nrg3, Nsun3, Pbx4, Myrf, Dhrs1,
Polr2l, Large1, Hmgcr, Galnt1, Aebp2, Tstd2, Gm10720, Ddost, Zfp41, Stx17, A530084C06Rik, Pou4f1, Mapda, Rnf103, Chd1l, Dennd2c, Galr3, Wbp4, Gm20431, Dhx16, Ccdc38, Zmym6, Poglut3, Zc3h14, Lrrc4,
Gclm, Fsd1l, P4hb, Pcbp3, Fhip1b, Pibf1, Chn2, Ywhab, Pcsk7, Zfp422, Pigq, Zfp628, Lgr6, Kctd1, Gm10719, Farp2, Fhip2a, Rnf38, Pex7, Gcat, Ap5b1, Dcaf8, Bcl11a, Elmod2, Usp48,
Parl, Odad4, Sdk1, Fgf11, Fam227b, Casp9, Ubiad1, Sirt7, Mnd1, Tmem121, Zbtb24, Galnt11, Mapk6, Herc2, Gpbp1, Ssh2, Znfx1, Cadm4, Ntn1, Rab15, Pllp, Arhgef4, Grik5, Tpk1, Nxf1,
Ptges2, Gdpd3, Rcan2, Plpp1, Mast2, Pld6, Drosha, Dlk1, 4930519P11Rik, Atg10, Atp6v1a, Fkbp9, Ptpra, Zmynd19, Slc6a21, Ccdc43, Psen1, Dmrtb1, Sncaip, Fkbp1b, Mmp14, Irak3, Celf5, Zfp219, Ankrd39,
Rsrp1, Kxd1, Cav2, Hectd2, Eef2k, Hp1bp3, Ap5z1, Ramp1, Izumo4, Selenof, Polr2m, Ankrd13a, Sh3gl1, Klf15, Podxl2, Card19, Kmt5a, Tmem117, Mpzl1, Meaf6, Cep63, Rpl11, Washc4, Litaf, Akt1,
Mapkapk5, Gemin7, Gaa, Igsf21, Pih1d1, Abcg2, Ppp2r5b, Pmpca, Il1r1, Cacnb1, Pcnx2, Phactr2, Cirbp, Mapk13, Tspan5, Runx2, Rhod, Rerg, Thsd4, Rapgef4, Tanc2, Cyth2, Plcg1, Adgrl1, Cgas,
Fbxo42, Ppp4r2, Fam124a, Tmem223, Anpep, Ndufaf6, Nudt17, Nr4a2, Rplp0, Ets1, Tanc1, Aip, Ugcg, Cox5a, Lifr, Pde4dip, Nol4l, Fndc4, Hddc2, Txndc9, Ing5, Lrig1, Cpne7, Dab2ip, Otud1,
Rcn1, Ggt7, Nfat5, Samd5, Ikbkb, Ctnnbip1, Zbtb7a, Sema6a, Med7, Ptprb, Rps15a, Tmed2, Sez6l, Suv39h2, Eif5b, Ankhd1, Tmem64, Lrrc1, Zbtb18, Arl5a, Iba57, Tprg1l, Anapc16, Rad9b, Retreg2,
Tmem132a, Nudt3, B4galt7, Thoc7, Ttc32, Pex11b, Lyrm4, Thrb, Smn1, Tspan4, Mims2, Nrip1, Slc25a51, Ccdc62, Rnf139, Pde10a, Adamtsl5, Nmrk1, Krt23, BC034090, Acot7, Sdf4, Arl4c, Pcyox1l, Cad,
Shank1, Ldlrad3, Chrdl2, Adamtsl3, Tmem54, Csnk1g2, Ahdc1, Lsm2, Msantd3, Cip2a, Onecut1, Dtwd1, Icmt, A330017A19Rik, Ghr, Naa50, Pip5k1b, Actr3b, Usp4, Plxdc1, Eif4a3l1, Mpv17l, Osbpl6, Taf10, Serf1,
Senp2, Sh3gl3, 3110070M22Rik, Ctnna3, Syncrip, Rest, Nat9, Ciz1, Ak4, Ptk2, Esrrg, Tatdn3, Lyar, Entpd5, Pi4kb, Glis1, Usp29, Trim44, Grk2, Cenps, Cep70, Spata1, Prickle1, Slc35e3, Nipsnap2,
Brd2, Ddx4, Satb1, Siva1, Ppp2r5a, Rcor1, Jag2, Prom2, Nlk, Hdac4, Rmnd1, Dnajc1, Zcchc14, Rbm4b, Dvl1, Klhl36, Epb41l3, Gcn1, Gm10717, Slc38a12, Rnf157, Uck2, Mrps35, Mpdz, Epha8,
Cpne2, Syndig1l, Dna2, Cln6, Cdc42bpb, Txnrd2, Zswim4, Atp1b1, Fbxl8, Rubcn, E2f1, Pdk1, Pphln1, Dgat1, Kif1c, Sec63, Pole, Smad3, Gpr137c, Golm1, Rnf167, Elac1, Ndrg1, Dcp2, Fbxo10,
Clip1, Brdt, Rnf10, Safb, Tor2a, Dmxl2, Fam50a, Smim10l2a, Hdgf, Cul5, Crtc3, Nr2c2, Rcc1, Sgms1, Rab35, Ranbp17, Acbd3, Gata2, Gnai2, Klhl2, Cdc42bpa, Nr2f2, Usp33, Skil, Bbof1,
Sfxn1, Fam162a, Ubl3, Tbk1, Zfp513, Rap1gap, Nrf1, Eif5, L3mbtl4, Cnn2, Trp53inp1, Tc2n, Wnt7b, Hes1, Homer3, Ctdsp1, Pdia6, Cdcp1, Il6ra, Dst, Sh3d19, Sema6d, Uggt2, Slc60a1, D3Ertd751e,
Zfp382, Dnajc6, Elac2, Guk1, Cox8c, Rapgef1, Rhou, Far1, Orc4, Lacc1, Phf21a, Sgsm1, Agrp, Kif2a, Mmaa, Znrf2, Fbxo33, Egln2, Nav2, Shisa7, Hdlbp, Gskip, Mix23, Septin8, Adgrb1,
H2az2, Nup35, U2af1, Arfgef2, Slc35g2, Pacsin2, Tab2, Ice1, Alyref, Zscan25, Notch1, Kpna1, Usp40, Spata13, Trnp1, Dxo, Npepl1, Klhl25, Tsfm, Nrsn1, Napepld, Napa, Vps26a, Ythdf1, Leprot,
Gm3336, Smarcc2, Zmiz1, Peli1, Orc3, Nr2f6, L3mbtl3, Foxp1, Capzb, Safb2, Smox, Fhdc1, Hint2, Hpf1, Nub1, Naa16, Trpm7, Derl3, Lats2, Fhl3, Tchp, Clptm1, Msl1, Hdhd2, Yars2,
Abhd16a, Map2k7, Lhfpl2, Epb41l4b, Cnppd1, Twsg1, Mcph1, Mrps2, Zfp362, Yaf2, Sik3, Mob2, Flcn, Setd6, Bltp3a, Carm1, Glud1, Celf6, Pik3ca, Abr, Mtmr7, Rab3il1, Gna12, Slc15a4, Mrps15,
Cep120, Rb1, Rab4b, Ddx20, Rars2, Glrb, Eif5a, Tmem266, Tns3, Hdgfl3, Pwwp2a, Nrm, Ctbp1, Rabif, Rad18, Paxip1, Tmem240, Rock2, Lmln, Txndc16, Slc12a2, Arl15, Prpsap1, Dzip3, Chmp6,
Rraga, Clstn2, Banp, Arfgef1, Wasf2, Tal1, Atl1, Minpp1, Slc39a3, Mapk14, Alkbh7, Bag2, Zfp385b, Ubqln2, Plch2, Ube2e3, Kctd6, Cacnb4, Ranbp9, Adnp, Lcmt2, Eaf2, Dda1, Plcb3, Gm3625,
Slc44a2, Gpt2, Itgb3bp, Comt, Zdhhc24, Parp12, Foxl2, Unc80, Dcph1, Gpr27, Bok, Zfhx3, Ccdc6, Zkscan8, Eif2ak3, Tmem168, Gins1, Gpr180, Basp1, Rnf20, Gclc, Iqch, Smarcd3, Eif4e2, Gm10722,
Ncs1, Pprc1, Lrba, Ccne2, Sgcb, Zfp523, Tsn, Gm5468, Ehd2, Eefsec, Hexa, Amfr, Get4, Klf7, Top6bl, Spats2, Ephx4

Transcription factor: Grhl3 (grainyhead like transcription factor 3)
